microRNA: gga-miR-6588-3p
Species: Gallus gallus
Database: miRDB v6.0
Method: targets predicted by MirTarget, scored from 50 to 100; a score above 80 is most likely real

Predicted targets, score 80 to 90 (75):
OSTF1 LOC422929 PDE10A ARHGAP39L INVS VIM TOMM70 GNAT1 MIA2 KIF21B DACH1 SP4 RSPO4 CCNI2 SURF4 MYO1C ZDHHC2 RNF103 ANAPC4 TP53INP2 AGAP1 PAN3 SCG3 PPP1R17 ELF2
VASH2 TNR SLC6A6 CNTRL FAM78A DDC ARL3 VWC2L PHC3 UBXN10 TNC TCTN1 PAX7 CSMD2 NBEA KCNJ6 DHRS11 LOC101747995 SEPTIN8 RPRD1B SOUL PRRX2 TMEM63C EPM2A STAG1
CLOCK COL3A1 XKR6 TMTC4 BYSL UEVLD KSR1 GLP2R NFASC NR4A3 CA5A RNF43 NFE2L1 EYA4 NT5DC1 MMP13 CPS1 LEF1 PPM1H RASSF5 NFIB SORBS1 RHPN1 STXBP5 SLC25A14

Predicted targets, score 90 to 100 (23):
BRF1, CDHR2, CERS1, DAGLA, ERBB4, FBXO11, FOXB1, FUBP1, NCAM1, NKIRAS2, NMNAT2, PANX1, PANX2, PIPOX, PITPNC1, RAD51B, RETREG3, RNF216, SLC1A1, SLC7A14, TCF3, TMEM221, ZNF212

Transcript models since retired from RefSeq, score 80 or more (114):
XM_015288475, XM_015288508, XM_015288485, XM_015284033, XM_015288487, XM_015278741, XM_015278750, XM_004935738, XM_015284032, XM_015288495, XM_015298043, XM_015298033, XM_015284029, XM_015279342, XM_015281183, XM_015291450, XM_015288496, XM_015276702, XM_015279978, XM_015284025, XM_015298037, XM_015284027, XM_015276699, XM_015278330, XM_015288514,
XM_015288515, XM_015298038, XM_015298036, XM_015277523, XM_015280082, XM_015288491, XM_004941066, XM_015298041, XM_015298035, XM_015284031, XM_015280077, XM_015284039, XM_015288480, XM_015288499, XM_004936967, XM_419735, XM_015288470, XM_004947692, XM_015284040, XM_015296998, XM_015284022, XM_015288484, XM_015288511, XM_015291449, XM_015284041,
XM_015278762, XM_015279340, XM_015288500, XM_004935144, XM_004935734, XM_015288510, XM_015284024, XM_015288509, XM_015273121, XM_015278755, XM_015296999, XM_015288471, XM_015288478, XM_015279345, XM_004935737, XM_015288518, XM_015284034, XM_015288489, XM_416397, XM_015280079, XM_015280081, XM_015288492, XM_015279341, XM_015288477, XM_015284030,
XM_015288488, XM_015296946, XM_015288494, XM_015288493, XM_015288497, XM_015279344, XM_015288476, XM_015298034, XM_015291448, XM_015288472, XM_015288482, XM_015284042, XM_004937506, XM_015291041, XM_015288498, XM_015288486, XM_015275365, XM_015284038, XM_015284028, XM_015284016, XM_015290241, XM_001231776, XM_015288490, XM_015289177, XM_015275435,
XM_015284035, XM_015298040, XM_015275434, XM_004947693, XM_015278744, XM_015284037, XM_015284043, XM_015288473, XM_015288481, XM_015283456, XM_015288520, XM_015284023, XM_015288504, XM_015277530
